PRMT3 (protein arginine methyltransferase 3)
Homo sapiens, ChEA3 tissue library, upper GI

Content: genes co-expressed with the factor in samples of this tissue

Co-expressed genes (300):
U91328.2, CYP4F11, HRNR, RP11-490H24.5, MAP3K9, TAS1R3, RP11-177C12.1, RP4-576H24.2, NKX2-8, GDF7, ACAP3, HINT3, SETP5, CDH16, CYP2D6, SLC22A23, CLIC3, SCUBE2, H2AC4, SDR42E1, TEPSIN, NEK8, SMURF2, ZPR1, IRF3,
ZMYM2, H2AC12, DNAJB12, H2AC11, S100A7A, ACTL10, CAP1P2, TMEM45B, SPRR2F, ING5, NPM1P34, C19orf48P, PCNPP5, RP11-20I23.3, CICP3, CHCHD4P3, AC125238.2, GSTP1P1, RP4-539M6.18, MTND6P2, VDAC2P3, AKR1B10P1, RP5-1055C14.6, RP11-392A14.9, RP4-576H24.4,
BNIP3P4, SPRR2G, PFAS, SLC46A2, RP11-296P7.4, NPM1P14, RP11-599B13.9, CTC-518B2.8, AC006539.3, BX255923.2, CLNS1AP1, UST, P2RY2, CYP2A6, ADGRF3, SNX18P12, AC069282.6, ALOXE3, ZC2HC1B, KRT27, GNPTAB, RP11-397P13.6, RPL3, TPI1P3, SIT1,
GAPDHP49, SPRR4, RP11-45M22.4, AC112497.1, FTH1P21, CBX3P9, RGS9BP, RP11-493G17.4, C10orf105, H3C8, HNRNPA3P7, FAM204BP, DENND10P1, UCK2, GOLGA6L17P, ADCY3, EWSR1, AC009506.2, CENPCP1, ABCF2P1, HMGN1P36, CH17-39B16.2, DOCK11P1, HLA-G, GS1-124K5.10,
FUNDC2P2, PTGES3P1, AC004951.5, AC003682.17, CLCP2, XXBAC-BPG111L9.8, HOXB1, RP11-12A20.4, C6orf132, RP11-1166P10.8, MTND5P2, RP11-390P2.2, DUX4L26, FASTKD4, GUCY2D, MTND5P12, UBE2D3P2, RP1-317E23.6, GATB, EDEM1, ZNF133, RP11-561C5.4, RPSAP55, RNF224, H2AC21,
AC009014.3, ZNF812P, CTBP2P8, SLC16A11, RBMS1P1, MAGED4, TTLL11, MTCO2P12, EVX2, RP11-311D14.1, SNX18P7, H2AC17, PHYH, TFCP2L1, H2BC17, SHC3, RARG, TAF1D, VDR, C22orf23, SACK1F, ENO1P4, CTD-3148I10.9, RACK1, ALOX12B,
PCARE, IL36RN, WBP1, GPR157, HSPA8P8, SPPL2B, RANBP1, SOCS7, GLTPD2, HSPE1P2, USP31, SIAE, CIMAP2, SPMAP2, ADRB2, MYBPC3, PML, DKC1, ABCF3, SNHG32, MSNP1, HES7, FSD2, CTC-281F24.5, SLC13A2,
HS6ST1P1, SLFNL1, AC003002.4, SH2D5, IL2RB, HS3ST3A1, ANKRD20A9P, PRSS22, PROK2, IL36G, KLK5, PHB2, CAMSAP1, RNF17, KHDC1, PDXK, RP11-345J4.3, NBPF10, MYBBP1A, EIF4A2, JAM3, MTCO1P24, VAPB, UBAP2, GRB7,
CUL9, ZGPAT, TRPM2, KLC1, NMRK1, H2AC16, LTB4R, SLC7A1, DPP9, CEACAM1, ACCS, SPRR2E, CD2, KCNAB1, LLNLF-173C4.1, UBAP2L, SNX18P24, AMBRA1, LCE3E, NDST1, BLTP3A, BRAT1, RASAL1, SAP30L, H4C5,
GNL3, PPARGC1B, A4GALT, ITPKC, SERINC4, PCDHGA11, ITGB1BP2, SCAND3, CEMIP, NOP53, AGO1, H3C12, H3C10, EHF, FOXK1, CTC1, SPCS2P4, IGLV7-43, OTOP2, CRPPA, AF131216.1, PCDH11Y, RABGGTB, EXTL3, FHIP1A,
HTT, FAT2, RP11-603J24.9, CTU1, DUSP7, RPL4, ENTPD7, DOC2B, RPS27P15, IFFO2, GNAT2, AL590235.1, MTND5P11, PRR14L, KCNC3, SUMO2P17, NECTIN1, EHD2, ATP8B5P, CSKMT, DNAJC5, EEF1A1P33, H2BC12L, SBF1, EIF4EBP2,
BRME1, RP11-39C10.1, PES1, PM20D1, SRP68, RAX, RPL21, GFAP, ADGRE4P, RPL7P21, EPHA1, BLTP2, SEMA3F, XDH, DDX39B, HEPHL1, RAB5CP1, KLF13, ACACA, CDC5L, NR2C2, CXCL13, FOXE1, RGP1, IGHV1-2
